Set: MP_DECREASED_BRONCHOCONSTRICTIVE_RESPONSE
Species: Mus musculus
Database: MSigDB 2026.2.Mm, Mammalian Phenotype Ontology
Description: reduction in the expected bronchoconstrictive response to provocation challenge with lipopolysaccharide, bradykinin, histamine or other antigen/allergen or agent, often measured by plethysmography
Exact source: MP:0012125

Members (14):
- Taar6 (trace amine-associated receptor 6)
- Cdh26 (cadherin-like 26)
- Dusp13b (dual specificity phosphatase 13B)
- Mpig6b (megakaryocyte and platelet inhibitory receptor G6b)
- Trappc2 (trafficking protein particle complex 2)
- Pfn4 (profilin family, member 4)
- Chrm3 (cholinergic receptor, muscarinic 3, cardiac)
- Gpsm1 (G-protein signalling modulator 1 (AGS3-like, C. elegans))
- Thpo (thrombopoietin)
- Chrm2 (cholinergic receptor, muscarinic 2, cardiac)
- Myh11 (myosin, heavy polypeptide 11, smooth muscle)
- Elfn2 (leucine rich repeat and fibronectin type III, extracellular 2)
- Nmral1 (NmrA-like family domain containing 1)
- Adam26a (ADAM metallopeptidase domain 26A)
